Organism: Homo sapiens
Source: UniBind robust binding sites (part 11 of 14)
Method: ChIP-seq peaks with a well-placed motif match, within 1000 bases of a transcription start site; from most of the collection's experiments

Genes with a site, most supported first, continued:
ENSG00000267165, AP005264.3, AP005131.4, AP005131.3, AC091588.1, ENSG00000264345, PIK3C3, CTIF, ONECUT2, ENSG00000279433, HCN2, RNF126, AC004156.1, MED16, RNU6-9, ENSG00000267180, MIR4321, MIR7108, PCP2, ZNF699, ENSG00000283108, AP1M2, MIR6886, MIR181D, MIR181C,
OR10B1P, ENSG00000290070, PLVAP, AC008761.1, ENSG00000269145, TMEM59L, LINC01785, LINC01224, ENSG00000289246, FFAR2, UPK1A, TEX14BP, AF038458.2, ENSG00000279936, ZNF781, RASGRP4, ENSG00000267375, AC010605.1, IFNL2, AC118344.1, CEACAM21, AC243960.1, ENSG00000280014, MIR6797, GSK3A,
ENSG00000279539, MIR8077, LYPD5, AC006213.2, ENSG00000267191, ENSG00000267188, ZNF229, ENSG00000288773, ENSG00000236807, LOC124900431, KLC3, ZNF541, DHDH, FCGRT, AC010624.2, TMEM277P, ENSG00000255875, RPS9, ENSG00000237955, KIR3DX1, LILRP2, SYT5, RN7SKP109, ENSG00000268049, ENSG00000223751,
ENSG00000290050, AC113608.2, AC010745.4, MSGN1, FKBP1B, ENSG00000229593, RNA5SP90, ENSG00000270422, MYADML, C1GALT1C1L, ENSG00000276229, ENSG00000277311, SIX3-AS1, SIX3, LHCGR, ENSG00000279956, ENSG00000232668, AC009970.1, PAPOLG, ENSG00000270354, ENSG00000224071, LOC101927661, PLEK, ENSG00000203395, ENSG00000275381,
LOC124900517, IGKV2-18, IGKV2D-18, ANKRD33BP1, POU3F3, AC018730.1, AC005040.2, GACAT1, LOC124906194, LOC124907880, ENSG00000272789, RAB6D, AC073869.5, ENSG00000229104, LRP1B, ENSG00000232606, ENSG00000287115, ENSG00000286335, MMADHC, MMADHC-DT, AC104777.1, MAPRE1P3, LINC01305, HOXD10, HOXD3,
PDE11A, ENSG00000226553, ENSG00000180105, FAM237A, MARCHF4, DAW1, AC009950.1, SP140L, GCSIR, ENSG00000260622, AC073476.3, RN7SL561P, LAMP5, LAMP5-AS1, ENSG00000212555, PAX1, CST12P, DUX4L34, LOC107985433, ENSG00000238151, ABALON, AL109824.1, ENSG00000222460, LOC124904972, NNAT,
ENSG00000285144, LOC149684, PABPC1L, AL357558.1, LINC00494, AL121888.1, AL133230.1, LINC01524, AC006076.1, CBLN4, ZBP1, EDN3, BX640514.1, ENSG00000232121, COL9A3, AL117379.1, BHLHE23, AL121845.4, AL355803.1, AL121581.2, IQSEC3P3, RNA5SP488, LOC124905013, TMEM97P1, AIRE,
KRTAP10-7, LINC00163, LINC00165, LINC00334, BX322557.2, SPATC1L, AP001469.3, S100B, DUXAP8, AP000547.3, TPTEP1, ENSG00000253481, ATP6V1E1, AC008079.1, ENSG00000286367, SNORA77B, ENSG00000290950, ENSG00000228161, ENSG00000211643, IGLV3-9, ENSG00000289120, ENSG00000227755, ENSG00000278404, AC003681.1, SEC14L6,
ENSG00000285404, AL022334.2, APOL1, Z80897.2, SLC16A8, DNAL4, GRAP2, MPPED1, ENSG00000241990, AL121672.1, EPIC1, AL022328.3, CR559946.2, CIDECP1, ENSG00000225275, ACTG1P12, ENSG00000225026, ENSG00000236380, CCR8, TOPAZ1, ZNF502, SNORD63, RPS8P5, FEZF2, SYNPR,
PRICKLE2-AS1, PRICKLE2-AS3, DHFR2, PDLIM1P4, COL8A1, LINC01215, ENSG00000241257, SPICE1, ENSG00000285943, ATP6V1A, AC108693.2, CSTA, ENSG00000244286, EFCC1, RPL23AP40, PRR23A, ZIC1, AC092958.3, TMEM183BP, AADACP1, ENSG00000242908, LOC124900552, KCNAB1, ENSG00000239706, MLF1-DT,
RNU7-136P, LINC01192, NLGN1-AS1, NDUFB5, MRPL47, ENSG00000288698, FLYWCH1P1, LINC02043, GMNC, ARL8BP1, TM4SF19, ENSG00000273331, PPP4R2P4, TMEM271, CFAP184-OT1, CPZ, SLC2A9, ENSG00000271544, ENSG00000250896, LDB2, FAM184B, LINC02357, LINC01259, FAM114A1, MIR574,
RPL37P14, ENSG00000249887, ENSG00000249330, LOC100506444, LOC107986208, AC110760.1, ENSG00000270244, LOC101928893, MIR575, PDHA2, DDIT4L, DDIT4L-AS1, RNF14P2, RTEL1P1, ENSG00000251526, AC108075.1, SLC7A11-AS1, SMAD1-AS2, LINC01095, ENSG00000248521, AC080078.1, AC021134.2, MARK2P4, AC108142.1, AC114798.1,
RNU6-1055P, ENSG00000248118, LINC01018, ENSG00000288967, MIR887, SLC45A2, EGFLAM-AS4, EGFLAM-AS1, ENSG00000224993, CD180, TILRLS, ENSG00000215006, ENSG00000251108, ENSG00000249743, ENSG00000249149, ENSG00000239517, ENSG00000254310, MIR4280, MIR9-2, ENSG00000289008, PCSK1, AC020900.1, ENSG00000176183, RPS9P3, AC027315.1,
RN7SKP68, ENSG00000242814, LOC402229, ENSG00000286676, ENSG00000288758, PSD2, VTRNA1-3, PCDHGA6, LOC100288484, CDX1, AC008641.1, HAND1, HAVCR1, C5orf52, ENSG00000248222, ENSG00000279752, MIR3912, SNORA74B, SIMC1, ENSG00000248717, MARK2P18, LOC124906551, TGILR, ENSG00000284823, TPMT,
ENSG00000289097, ENSG00000225832, LOC100129616, ENSG00000290589, ENSG00000217408, ENSG00000291336, BTN3A3, ENSG00000278332, H2AC16, SCAND3, SCAND3-AS1, OR10C1, HCP5B, TRIM10, TRIM15, TRIM39-RPP21, ENSG00000233529, AGPAT1, HLA-DPA1, ENSG00000225463, TAF11, GPR166P, TREM2, PTCRA, HCRTR2,
LOC124901358, ENSG00000234426, ENSG00000218965, MIR548AI, CCN6, RNU6-253P, ENSG00000279453, ENSG00000288977, ENSG00000290067, LOC128092253, ENSG00000218499, LOC102723690, ENSG00000288714, ADGB, ADGB-DT, SUMO4, ENSG00000276960, ENSG00000216624, GPR31, ENSG00000227508, ENSG00000288970, PFDN4P1, AC073316.1, GRID2IP, ENSG00000233876,
SSBL5P, STK31, ENSG00000231328, ENSG00000253552, HOXA7, ENSG00000278334, ENSG00000236015, LINC00957, ENSG00000285596, ENSG00000290758, ENSG00000279578, CDC14C, LOC650226, MIR3147HG, MIR3147, ENSG00000280225, ENSG00000230271, ENSG00000250923, SAPCD2P4, ENSG00000227397, ELN-AS1, SPDYE16, POMZP3, CCDC146, ENSG00000214439,
ENSG00000291121, ZBED8L, ENSG00000225807, ENSG00000278586, ENSG00000270764, NRCAM, RNA5SP238, MIR3666, AC106873.1, ENSG00000278526, KLHDC10, ENSG00000285904, TRBJ2-4, TRBJ2-5, TRPV5, TAS2R62P, OR2Q1P, RNY3, ENSG00000234565, ASB10, ENSG00000204894, SEPTIN7P6, ENSG00000270405, DLGAP2-AS1, MYOM2,
AC004944.1, MIR4659A, MIR4659B, ENSG00000253893, ENSG00000254367, LOC105379242, FAM86B1, AC145124.1, LOC124901902, ENSG00000253832, AC108449.1, DUSP26, GOT1L1, STAR, ENSG00000253135, ENSG00000286878, AC044893.2, LOC105375840, CLVS1, ENSG00000253964, ENSG00000250979, TERF1, LY96, RPL13AP18, AC034114.2,
AC018616.1, PSKH2, ENSG00000248231, ENSG00000253912, SLEAR, AP001330.1, AURKBP1, TRMT10BP1, ENSG00000241385, LOC105375713, ENSG00000253227, LOC105375754, MIR1208, MIR7848, CCN4, ENSG00000278898, C8orf17, ENSG00000289741, GML, AC083841.3, SPATC1, ENSG00000290885, RPS5P6, MIR6851, ENSG00000279489,
CD72, LOC124902157, FAM27C, ENSG00000237451, ADGRF5P1, ENSG00000287988, FOXB2, LINC02843, MIR3153, ENSG00000229530, SUSD3, ABCA1, AL359552.1, ENSG00000225513, DELEC1, ODF2-AS1, ENSG00000251184, PTGES, ENSG00000226987, NTNG2, LOC105376314, CR392000.2, LNCEGFL7OS, ENSG00000274356, LCN6,
ENSG00000276388, MT-TT, MT-TP, ENSG00000196433, ENSG00000289620, ENSG00000225574, LOC101928389, AL592164.1, ZNF81, NUDT10, KDM5C, EDA2R, EDA, RN7SL581P, CHIC1, MAP2K4P1, MAGEE1, ENSG00000271205, ARMCX2, ENSG00000224632, BEX4, LL0XNC01-250H12.3, TCEAL4, RHOXF1P2, MTND4LP1,
MTND4P24, TFDP3, RNU4-44P, SMIM10, SOX3, SPANXA2-OT1, SLITRK2, ENSG00000232725, AGPAT5P1, RBMY2MP, TTLL10-AS1, TMEM278, ENSG00000269737, AL139246.1, AL354743.1, MIR551A, CORT, ENSG00000215720, ENSG00000278480, ENSG00000237276, ENSG00000236698, AL021920.1, ENSG00000286898, ENSG00000270728, ENSG00000236963,
ENSG00000215381, LOC107984928, AL606491.1, LOC124904813, ENSG00000214812, AL645944.2, LAPTM5, FTLP18, LINC01343, HSPA5P1, LOC100128362, TMEM269, ENSG00000233708, CFAP144, ENSG00000290041, ENSG00000225779, TAL1, PPP1R8P1, AGBL4-AS1, ENSG00000215887, SLC25A6P3, ENSG00000264834, AL355483.1, AL357673.2, AL590093.1,
TMEM61, LOC105378736, AL136985.2, HNRNPCP9, AL354872.2, GBP3, AC099063.1, ENSG00000232542, ENSG00000271578, TMEM167B, TMEM167B-DT, EPS8L3, AL450468.2, ALX3, SLC6A17-AS1, SLC16A4, CYMP-AS1, AL591742.2, SYCP1, LOC101928952, AC246680.1, H3-7, ENSG00000290121, GPHRB, ENSG00000198658,
ENSG00000232265, CA14, AC242988.1, S100A11, LCEP1, LINC01527, LOC101928009, RPSAP17, MIR4258, THBS3-AS1, MIR92B, ETV3L, OR10AA1P, ENSG00000228917, HSPA7, LOC100422526, ENSG00000227243, Z97200.1, HMGB1P11, Z97198.1, AL008626.1, RPL13P7, NMNAT2, LOC100420254, LOC100129573,
GS1-204I12.4, LOC100130137, ENSG00000237861, ENSG00000229989, PTPRVP, MGAT4EP, MYBPH, ENSG00000237379, LINC00303, GYG2P2, LOC124904585, MIR135B, ENSG00000236942, CD34, ENSG00000228081, AC105275.2, KRT18P12, LOC105372937, ENSG00000225334, ENSG00000289962, LOC102723834, MIR6741, ENSG00000228548, MIR6742, H3-4,
RNA5SP162, ACTA1, ENSG00000229228, RN7SL299P, AL160408.3, ENSG00000243781, RPL36P6, RN7SKP55, ENSG00000232793, ENSG00000230813, OR2W3, AL441943.2, AL513303.1, AC025822.2, ENSG00000228685, ENSG00000270427, IL2RA, ENSG00000289892, LOC124902542, AC069023.1, ENSG00000277563, AL356113.1, GAD2, ENSG00000289636, ENSG00000215097,
ENSG00000233665, SLC18A3, PRF1, LINC02622, SNX19P4, MSS51, ENSG00000280238, AL450306.1, LDB3, FAM25A, AL138767.2, DNTT, RPS2P36, C10orf62, ENSG00000232230, AL731574.1, RPL13AP6, ENSG00000213247, AL136119.1, AL139120.1, TDRD1, SLC25A18P1, GRK5-AS1, HMX3, TEX36-AS1,
ENSG00000230098, AL360181.4, RPL26P30, MRGPRG, ENSG00000255141, OR51V1, OR51M1, OR52B5P, GVINP1, ENSG00000254712, OR5P1P, MIR8070, AC009806.1, LDHC, ENSG00000254489, ENSG00000277119, PRR5L, ALKBH3, ENSG00000246250, AC044839.2, F2, SPI1, C1QTNF4, ENSG00000254496, ENSG00000226268,
ENSG00000288177, ENSG00000287538, OR5M5P, ENSG00000254749, OR10V1, OR10Y1P, OR10V2P, CD6, ENSG00000279549, SAXO4, AP006333.1, ENSG00000279243, TSGA10IP, CD248, TBC1D10C, CARNS1, AP003096.1, MIR3664, FOLR2, ARAP1-AS2, TPBGL, ENSG00000288538, LINC02728, ENSG00000276179, ENSG00000254479,
NAALAD2, ENSG00000279684, MMP20-AS1, ENSG00000255210, LOC124902752, AP003170.3, NXPE2P1, ENSG00000279771, AP006216.3, ENSG00000254992, THY1, OR6X1, VWA5A, PANX3, ENSG00000254509, KCNJ1, ENSG00000255188, ENSG00000289223, ENSG00000237612, LOC100419058, ENSG00000213153, ENSG00000254616, RNU7-103P, ENSG00000249028, AC005342.2,
PARP11, KCNA6-AS1, ANO2, AC005845.1, RBP5, LINC01559, AC007527.1, AC007527.2, ARHGDIB, AC084819.1, LINC02909, OVCH1, AC078776.1, AC026356.2, LOC105369736, OR5BS1, OR11M1P, KRT81, SOAT2, ENSG00000273658, PCBP2-OT1, AVIL, AVPR1A, ENSG00000279444, AC078962.2,
PDCL3P7, MRPL40P1, ENSG00000256678, ENSG00000289595, LOC100128674, ENSG00000258091, PTPRQ, ENSG00000258193, LRRIQ1, TSPAN19, LOC101059974, ENSG00000241556, ENSG00000287454, ENSG00000251844, RN7SL176P, SYCP3, ENSG00000258288, ENSG00000289557, ENSG00000289344, AC126177.3, LOC196469, LINC01486, ENSG00000244060, ENSG00000258373, SDS,
ENSG00000257407, LOC100506551, KSR2, HSPB8, TMEM233, RNU4-2, MSI1, ENSG00000239881, POP5, ENSG00000250091, AC122688.2, ENSG00000249345, AC068787.2, LINC02411, ENSG00000280405, ADGRD1, AC138466.3, AC148477.4, ENSG00000231184, AL355001.1, ENSG00000225777, LOC124903135, LINC00463, ZDHHC4P1, SIAH3,
RN7SL288P, AL139801.1, HTR2A-AS1, SERPINE3, ENSG00000227969, LOC124903185, ENSG00000225530, DCT, AL138955.1, MBNL2, ITGBL1, MIR4705, LOC107984588, AL138701.2, RPL35P9, LINC03082, SOX1-OT, LINC01044, ATP11A-AS1, LINC00452, MIR4502, RNASE12, ENSG00000258870, RN7SL650P, TRDJ2,
OR6E1P, TSSK4, ENSG00000258657, RPL23AP71, ENSG00000279423, MRPL57P8, LINC00517, LINC00639, ENSG00000259121, ENSG00000286123, AL049870.3, PTGDR, MIR4308, LOC102723670, CCDC198, GCATP1, ENSG00000270912, AL139022.2, LOC100420096, ENSG00000258623, AC004817.3, AC004817.2, VSX2, VRTN, AF111169.2,
LINC01148, AL096869.3, RNU7-30P, SNORA11B, LGMN, LOC124903372, DLK1, ENSG00000223403, ENSG00000259088, ENSG00000289862, AL583722.4, MTA1, MTA1-DT, IGHEP1, IGHD3-22, IGHD4-23, IGHV3-37, IGHV3-43, IGHV8-51-1, ENSG00000277867, ENSG00000283273, ENSG00000214265, SNURF, SNORD116-25, SNORD115-30,
LOC124900363, ENSG00000271616, AC111152.2, SCG5, AC123768.5, LOC105370759, GJD2, ENSG00000259389, ENSG00000259409, ENSG00000279537, AC091045.1, MIR1282, AC090527.3, AHCYP7, AC073964.1, AC090970.2, ENSG00000259712, AC025271.3, ENSG00000259477, ENSG00000259353, ENSG00000259738, LCTL, ENSG00000278408, ISL2, ENSG00000278991,
ENSG00000279373, ENSG00000258010, ENSG00000259489, ENSG00000270322, AC091167.5, ENSG00000258741, ENSG00000259228, AC015660.3, WFIKKN1, UBE2I-AS1, AL031714.1, AL031717.1, AC004233.3, ENSG00000228146, ENSG00000279031, SRL, RN7SL850P, AC087190.1, AC012178.1, ENSG00000285543, AC007014.1, AC010333.1, ENSG00000261448, ACSM3, ERN2,
ENSG00000279756, CACNG3, LINC01567, LOC124900376, RNY1P10, AC138904.3, ENSG00000252461, CTF1, ITGAX, AC140658.2, ENSG00000270318, RARRES2P9, AGGF1P7, RNA5SP407, RNA5SP406, RNA5SP408, ENSG00000260909, MYLK3, ENSG00000260889, ENSG00000261369, AC026470.3, ENSG00000260031, ENSG00000261056, LINC02140, LOC105371272,
ENSG00000279764, ENSG00000260549, ENSG00000291105, ADGRG5, ENSG00000260658, ENSG00000260851, ENKD1, C16orf86, ENSG00000263126, AC020978.1, CHST6, LOC105371354, ENSG00000260479, PKD1L2, MIR4720, AC018695.6, ZFPM1-AS1, ENSG00000205018, ENSG00000287351, DPEP1, P2RX1, ENO3, USP6, AC004148.1, ENSG00000262961,
TEKT1, SNORA48, ENSG00000240813, LINC00670, ZNF286A, ENSG00000255104, ACTG1P24, ENSG00000230865, ENSG00000205266, ENSG00000224126, AC007952.6, EPN2-AS1, AC233702.7, UBBP4, ENSG00000266885, ENSG00000263433, AC129926.2, LOC101927018, CORO6, AC104564.2, ENSG00000266120, ENSG00000263749, AC024614.1, TLK2P1, ENSG00000270977,
CCL4, AC006449.2, ENSG00000266101, PPP1R1B, KRTAP1-3, KRTAP2-5P, KRTAP4-9, KRTAP4-11, KRTAP9-7, ENSG00000108516, KRT35, WNK4, ENSG00000279602, AC003043.2, LOC124904153, AC005180.1, FMNL1-AS1, AC018521.4, AC091179.1, AC005921.4, ENSG00000263252, ENSG00000279281, ENSG00000280028, RNU7-134P, RN7SKP94,
ENSG00000264914, SEPTIN4-AS1, RNU1-108P, LOC107984970, RPL23AP74, BCAS3-AS1, AC005884.2, RN7SL800P, AC005828.5, EEF1DP7, ICAM2, AC005144.1, AC022211.1, ENSG00000279572, RNU6-638P, MIR4739, LINC02078, AC100791.1, LINC03048, MIR3186, AC145207.7, CD7, AC130371.1, ENSG00000262898, AP001178.2,
ENSG00000263396, ENSG00000264189, RNU7-25P, LOC105371993, RNU6-170P, AP001198.2, AP002505.3, LRRC37A7P, ENSG00000289064, RPS27P28, AC091151.5, SIGLEC15, MIR4527HG, MIR4743, LOC105372107, CCDC68, AC105105.2, LINC03110, LOC100418959, AC090398.1, C18orf63, ENSG00000265626, AC010641.2, ENSG00000267036, AC027307.1,
LOC100288123, CSNK1G2-AS1, AC005262.2, SNORD37, AC016586.1, CREB3L3, AC011498.3, AC011498.6, ENSG00000267299, ENSG00000267952, ENSG00000268614, CLEC4GP1, AC022146.2, AC011461.1, ENSG00000214189, ENSG00000290812, RAD23A, SYDE1, ENSG00000290595, JAK3, AC005253.1, ENSG00000288837, LOC105372316, ZNF626, ENSG00000269110,
LINC01233, ENSG00000271109, FXYD3, MIR6887, ENSG00000283479, ENSG00000288731, ETV2, KIRREL2, LINC01535, CCER2, ENSG00000269547, IFNL4, ENSG00000288919, ENSG00000237118, ZNF283, AC245748.3, APOC1, ENSG00000242675, MIR642A, MIR642B, LOC93429, ENSG00000269637, PNMA8C, EMP3, RCN3,
CPT1C, SIGLEC16, ZNF473CR, ZNF473-AS1, NAPSA, LRRC4B, SHANK1, ENSG00000279676, SIGLEC6, SIGLEC5, ZNF534, ZNF677, CACNG8, AC245052.1, LILRA4, LAIR2, GP6, NLRP9, NLRP11, ENSG00000242411, ZNF471, ZNF17, LOC105373418, SNORA80B, AC007314.1,
ENSG00000230952, MIR4262, LRATD1, ENSG00000226041, LOC124900534, ENSG00000280390, TDRD15, ZNF512, ENSG00000259080, ENSG00000270846, PCARE, ENSG00000277809, ENSG00000276670, ENSG00000289627, ACTG1P22, ENSG00000232713, AC016747.3, ENSG00000235968, RN7SL604P, ENSG00000289327, LOC112268419, NECAP1P2, AC110614.1, AC068616.1, ENSG00000229560,
ENSG00000287628, CHMP3-AS1, LOC100419917, ENSG00000290104, ENSG00000197794, ENSG00000233447, ENSG00000233850, LOC105373496, LINC02611, ECRG4, ACTP1, XIAPP3, ENSG00000232090, LINC02936, CNTNAP5-DT, ENSG00000229758, ENSG00000289374, MED15P5, G3BP1P1, LCT, RPL17P13, ENSG00000275414, AC093459.1, MIR4437, ENSG00000289389,
DUSP19, AHCYP5, CDK15, CRYGEP, ENSG00000177261, AC098820.3, CXCR2, VIL1, ENSG00000278083, ENSG00000230385, RAB17, RAB17-DT, AC145625.1, LINC02991, AC124862.1, SNORD110, AVP, RN7SL555P, UBOX5-AS1, ADAM33, RPL21P2, PRND, MIR6870, ENSG00000271397, AL050320.1,
ENSG00000237259, ENSG00000232675, LLPHP1, ENSG00000289431, SLC25A6P1, AL109954.2, LOC107985432, CST7, ENSG00000279322, ENSG00000175170, LOC110467523, ENSG00000215546, RNU6-384P, AL110115.2, RNU1-94P, NOL4L-AS1, ASIP, ENSG00000272897, RNU4-40P, HNF4A, R3HDML-AS1, CCN5, AL021578.1, MKRN7P, ENSG00000289895,
RNU6-563P, AL357558.3, ENSG00000276923, KRT18P4, ENSG00000231265, RN7SL636P, ENSG00000231715, MIR645, LINC01429, ENSG00000275958, ENSG00000232925, LOC105376995, ENSG00000174403, ENSG00000222439, TPTE, ENSG00000233442, ENSG00000287612, LINC00158, ENSG00000236056, MIR4327, ENSG00000237138, LINC00310, ENSG00000235701, ENSG00000276873, LOC124905069,
KRTAP10-2, KRTAP10-8, KRTAP10-12, ENSG00000228404, RN7SL168P, ENSG00000215493, AC245452.5, IGLVI-63, ENSG00000254308, IGLV2-33, ENSG00000253590, IGLV3-10, ENSG00000211673, VPREB3, BCRP3, ENSG00000284233, ENSG00000237601, AL008721.1, ENSG00000271138, CABP7, OSM, ENSG00000248751, LOC105372990, SEC14L3, ENSG00000225774,
ENSG00000237439, ENSG00000238153, APOL3, SH3BP1, ENSG00000285304, CBX6, APOBEC3B-AS1, LOC124905119, LINC01639, ENSG00000224856, ENSG00000182257, MIR3619, FP325332.1, LINC00898, LOC105377205, MAPK8IP2, CRIP1P1, AC027129.1, HACL1, ENSG00000224728, ENSG00000230465, ENSG00000223965, AC123023.2, ENSG00000224080, ENSG00000287958,
AC092058.1, C3orf86P, ZNF660, FLT1P1, ENSG00000280173, CAMP, ENSG00000207922, DCAF1, GRM2, ENSG00000241572, MIR1284, MYH15, ENSG00000240002, LOC124909412, B4GALT4-AS1, ENSG00000288769, AC117480.1, ACP3, KRT8P36, RBP2, CLSTN2-AS1, KRT18P35, GAPDHP47, ENSG00000240804, LINC01998,
IGSF10, ENSG00000250271, ENSG00000290514, ENSG00000239941, ENSG00000289315, LOC124909451, ENSG00000239443, SLITRK3, ENSG00000244039, MIR6828, AC026316.3, ENSG00000234717, RALBP1P1, ENSG00000224187, TMEM207, ENSG00000229155, ZNF876P, AC092574.2, ENSG00000289983, AC019103.1, ENSG00000248840, ENSG00000271977, ENSG00000250393, CLNK, BST1,
AC133961.1, LOC651644, AC095057.4, RNU7-74P, GABRA4, PDGFRA, ENSG00000250646, LARP1BP1, ART3, AC107072.1, ENSG00000239793, LOC100419572, KRT19P6, AC097520.2, ENSG00000248817, ENSG00000250293, ENSG00000250740, AC107071.1, AC053545.1, INTU, ENSG00000248715, PES1P1, AC015631.1, LOC124900188, AC107220.1,
EDNRA, SFRP2, ENSG00000250609, TKTL2, ENSG00000221891, ENSG00000249617, ENSG00000251171, LINC02275, AGA, KLKB1, LRRC14B, LINC02982, ENSG00000248126, ENSG00000279222, LSINCT5, AC025756.1, ENSG00000251548, H3P19, ENSG00000248693, LINC02899, AC106821.2, ENSG00000230571, ENSG00000248426, ENSG00000250703, ENSG00000277878,
AC034232.2, OFD1P17, SELENOP, ENSG00000249516, ANKDD1B, CKMT2, LOC105379051, ENSG00000248708, AC074132.1, FABP5P5, MIR583HG, ERAP2, ENSG00000250391, LOC101930276, ENSG00000251204, ENSG00000251627, ENSG00000249433, ENSG00000251032, ENSG00000234758, ENSG00000253067, LEAP2, ENSG00000232174, RNU5B-4P, RPL36P11, AC244517.9,
ENSG00000272154, AC244517.4, PCDHGA9, GPR151, ZNF300P1, SLC36A2, CLMAT3, AC025437.5, FABP6, FBLL1, ENSG00000253218, ENSG00000270839, AC139491.3, AC146507.3, ENSG00000249140, LTC4S, ENSG00000278965, OR2AI1P, OR2Y1, LINC01622, AL034376.2, TFB2MP1, AL136307.1, SNAPC5P1, PAGE4P1,
AL022098.1, ENSG00000232947, AL132775.1, H2AC4, ABT1, H3C10, ENSG00000278104, ENSG00000224486, MUC21, BTNL2, HLA-DRB1, HLA-DQA1, HLA-DOB, MIR5004, RPL7P25, RNY3P15, FGD2, MIR4462, GLP1R, ENSG00000274256, GUCA1B, CRISP2, IL17F, ENSG00000218363, ENSG00000230375,
LOC128092246, ENSG00000243828, SLC25A6P6, SDCBP2P1, DDX43, OOEP, RNU6-975P, ENSG00000289286, ENSG00000214460, ENSG00000216439, ENSG00000220131, RN7SL336P, ENSG00000237027, ENSG00000219088, ENSG00000284999, ENSG00000213149, FEM1AP3, AL589684.1, ENSG00000285446, ENSG00000169075, CLVS2, AL591428.1, ENSG00000213133, RPL7AP37, ECT2L,
AL023581.1, RPSAP40, ENSG00000219487, AL031056.2, ENSG00000226193, SYTL3, MIR3918, SLC22A1, AL445307.1, C6orf118, ENSG00000280991, AL731684.1, ENSG00000248767, LOC442497, LOC116435278, CYP2W1, UNCX, CARD11-AS1, FAM86LP, AC006042.1, BRWD1P3, AC006482.1, HOXA3, EVX1-AS, ENSG00000286478,
AQP1, ENSG00000232736, AC007327.2, AOAH, PSMA2, MRPL32, ENSG00000256646, ENSG00000229497, ENSG00000290107, LINC03209, AC020743.3, RPL7L1P2, ENSG00000288798, CICP12, ENSG00000235738, ENSG00000230191, AC092447.4, ENSG00000290193, PHKG1P1, ENSG00000213645, ENSG00000287699, CCL24, ENSG00000237620, ENSG00000280958, DDX43P3,
SEMA3A, ENSG00000278819, ENSG00000213455, MYL10, FAM185A, AC105052.5, LHFPL3, PIK3CG, ENSG00000243193, ENSG00000243243, ENSG00000276100, RPL18P4, RNF133, RBM28, RNU7-27P, PLXNA4-AS2, PRSS59P, TRBV18, TRBJ2-2, TRBJ2-2P, TRBJ2-3, TMEM139, ENSG00000176510, DPY19L4P2, AC093458.1,
ENSG00000279536, GIMAP3P, CRYGN, AC005998.1, HTR5A-AS1, AC099552.3, ENSG00000229365, ENSG00000236018, ENSG00000225365, LINC02950, ENSG00000289622, AC023385.1, FAM167A-AS1, ENSG00000227203, AC107918.5, RPL9P20, ENSG00000275115, MIR548H4, AC108449.2, AC068672.3, AF279873.3, ENSG00000280064, AC069120.1, AC067817.1, ADAM5,
KRT18P37, AC064807.2, ENSG00000270980, LINC03133, ENSG00000253413, XRCC6P4, MIR124-2HG, PPIAP86, RPS18P11, RNU6-285P, DSTNP3, AC138646.1, AC012533.1, LINC01298, ENSG00000253945, RPS2P33, GAPDHP62, AP001330.5, MIR5680, ENSG00000271612, ATP6V1C1, AP003550.1, ENSG00000227514, ENSG00000225885, CDK5P1,
RPL21P78, AC105180.2, LOC105375775, ENSG00000279786, ENSG00000271959, LY6L, ENSG00000255050, EPPK1, MIR6847, MIR6848, MIR6849, MIR1234, MIR6893, FOXD4, KCNV2, GPS2P1, ENSG00000234534, ENSG00000214190, ACTG1P14, ENSG00000288556, AL512643.2, AL449983.1, SLC24A2, AL158077.2, ENSG00000229834,
SPATA31F3, ENSG00000229273, GLIDR, LOC107984035, CNTNAP3B, GXYLT1P5, LINC01506, AL451127.2, ENSG00000237072, ENSG00000288575, IL6RP1, LINC01501, ECM2, ENSG00000286203, ENSG00000286850, AL590705.1, ENSG00000254483, SUGT1P4-STRA6LP, AL358937.1, OR13F1, ENSG00000285115, TNFSF15, LOC645482, KRT18P67, GPR21,
AC006450.2, DENRP4, ENSG00000234789, AL157938.4, MED27, SARDH, LOC101928525, ENSG00000198454, ENSG00000255585, MT-ND5, MT-TH, MT-TS2, MT-TL2, LINC00102, AC003666.1, FAM9C, EGFL6, ENSG00000289084, CFAP47, CYBB, MFFP3, ENSG00000270499, IQSEC2, NBDY, ENSG00000233661,
LOC105373244, FOXO4, RHOG2P, CORO1CP1, SH3BGRL, HMGN5, TCEAL3, KCNE5, PAK3, ENOX2, CCDC160, PABIR3, LINC00892, PNMA6F, RENBP, AMELY, DUX4L19, RCC2P2, MTCO3P12, MTATP8P1, MTATP6P1, LINC01342, MIR200A, MIR200B, MIR4251,
ENSG00000289893, RPL37P9, CAMTA1-AS3, EIF2S3P1, AL354956.1, AL109811.1, RNU5E-4P, RN7SL649P, MFAP2, PADI4, ENSG00000280222, PAX7, AL137127.1, PLA2G2C, ENSG00000238084, AL020996.3, ZPLD2P, LOC124903883, MIR1976, CD164L2, ENSG00000237934, AL137857.1, RN7SL371P, MIR4254, AL354919.1,
DCDC2B, GJB4, ENSG00000228348, RNU4-27P, RNA5SP43, AL929472.3, OXCT2, MIR30E, GUCA2A, AC098484.2, MIR6079, RNU5F-1, SNORD38A, SNORD38B, TMEM69, CYP4X1, FOXD2-AS1, ENSG00000226133, LOC105378710, AL049637.2, LINC01562, MIR761, ENSG00000230953, ENSG00000226147, ENSG00000228121,
ATG4C, LINC01739, AL513493.1, RNU6-387P, RNU6-1031P, ERICH3, RABGGTB, SNORD45C, AC092813.2, ENSG00000229505, ENSG00000230053, LOC124904219, ENSG00000224093, DPH5, DPH5-DT, AC099567.1, ENSG00000236085, AL355310.3, AL160006.1, KCND3-AS1, RNU7-70P, RPS2P14, LOC100421116, RN7SL432P, RN7SL420P,
NEFHP1, FTH1P22, RNA5SP55, VTCN1, ENSG00000223804, ENSG00000290569, AL592494.1, CD160, NOTCH2NLA, OR13Z3P, GJA5, ENSG00000228626, RNVU1-27, NOTCH2NLB, ECM1, ENSG00000236940, AL450992.3, RPTN, LCE1A, SPRR3, S100A5, ENSG00000223599, MIR190B, ENSG00000278694, AC234582.2,
POU5F1P4, MIR6738, BGLAP, TMEM79, AL365181.1, LINC02772, ENSG00000227295, CD1A, OR6N1, FCRL6, RPL27AP2, KCNJ9, CD244, NR1I3, MPZ, RRM2P2, SH2D1B, RXRG, LRRC52, GPA33, STYXL2, SELE, ENSG00000288139, NTMT2, ENSG00000233328,
AL139142.1, ENSG00000237317, GPR52, RPS26P12, TNN, MIR488, ENSG00000234041, ENSG00000228918, RGS8, ENSG00000224040, AL449223.1, FTH1P25, ENSG00000274702, LINC01221, ENSG00000234761, ENSG00000290909, MYOG, RPL21P19, RNA5SP74, C1orf116, C4BPA, CDCA4P3, ENSG00000233455, AL034351.3, RN7SKP98,
AL606468.1, AC092803.2, AL590648.2, ENSG00000226036, ENSG00000225920, AL451081.1, FAM177B, LEFTY1, ENSG00000177770, RNA5S13, LINC01736, LOC124904542, AGT, LOC124904546, ENSG00000223982, AL353052.1, LINC01744, ENSG00000230026, PSMD2P1, AL365184.1, ENSG00000215802, ENSG00000213026, ENSG00000272865, RN7SKP12, LOC100420879,
LINC01743, LOC100131465, AC104335.1, OR2B11, OR2G2, OR11L1, RNA5SP298, LINC00200, AL392083.2, ADARB2-AS1, ENSG00000278419, AL583859.1, UCMA, AL139405.1, AC067747.1, ENSG00000279029, AL355376.1, ENSG00000274985, AL121748.1, ELOBP4, RNU7-77P, ATP6V1G1P4, RNU6-795P, BMS1, ENSG00000285712,
EIF2AP4, TMEM72, CEP164P1, WASHC2C, ENSG00000290460, GLUD1P2, SYT15B, FRMPD2, SLC9A3P3, ENSG00000235810, ENSG00000232115, ENSG00000235816, RPL26P29, LOC101928994, ENSG00000224222, AC073176.2, LOC105378353, NUDT13, AGAP5, ZSWIM8-AS1, RPSAP6, ENSG00000213731, KCNMA1-AS1, AL391421.1, ENSG00000235705,
SH2D4B, ENSG00000231082, LOC124902473, SNCG, IFIT2, ENSG00000232229, AL365434.1, ENSG00000221042, ENSG00000280485, ENSG00000234724, RPL7AP52, NPM1P25, RNA5SP324, LINC03191, AL133387.1, AL121928.1, BORCS7, ENSG00000270316, AL358790.1, RPS15AP29, RPEL1, AL121929.1, ENSG00000234017, AC005383.1, LINC02626,
MIR4682, AC025947.1, AL160290.1, ENSG00000232334, FOXI2, ENSG00000279725, AL355531.1, ENSG00000283141, CALY, NLRP6, PKP3, SCT, CDHR5, KRTAP5-4, PRADX, PRR33, ENSG00000276494, SNORA54, OR51R1P, OR52K1, OR52M2P, OR52M1, HBG2, ENSG00000284931, OR51A10P,
OR52U1P, OR52P1, OR52N4, KRT18P58, OR52W1, ENSG00000291143, OR2AG2, ZNF214, NLRP14, AC027804.1, OR10AB1P, ENSG00000170688, LINC02547, ENSG00000255400, AC009869.1, ENSG00000289116, ENSG00000255308, ENSG00000254816, ENSG00000273908, ENSG00000276530, ENSG00000254537, ENSG00000255207, AL049629.1, ENSG00000284969, AC009656.1,
ENSG00000251838, RPL18P8, AC021723.2, ENSG00000254512, ENSG00000283483, TSPAN18, ENSG00000243802, FAM180B, OR4X2, OR4X1, PHKG1P3, ENSG00000290412, ENSG00000254722, OR8J1, OR8U3, OR5M3, ENSG00000284732, OR5AM1P, SERPING1, YPEL4, OR5AZ1P, OR6Q1, GLYATL1, MS4A4A, MS4A5,
AP000777.1, RPLP0P2, MYRF-AS1, GNG3, ENSG00000285388, SLC22A25, ENSG00000256847, PLAAT2, MIR1237, AP005273.1, ENSG00000275948, CATSPER1, ENSG00000250105, RN7SL12P, MIR3163, ENSG00000255949, MRGPRD, AP003071.4, AP003071.3, SMIM38, DNAJB6P5, ENSG00000279459, SHANK2-AS1, ACTE1P, MIR6754,
FOLR3P1, KCNE3, OR2AT2P, OR2AT4, AP003119.1, GDPD4, ENSG00000224829, RPL7AP54, ENSG00000279900, ENSG00000255010, AP000857.2, ENSG00000249489, MED28P5, CFAP300, MMP3, ENSG00000254758, RPS2P39, ENSG00000224776, ENSG00000290078, MIR4491, LOC100132078, LINC02763, LINC02703, APOA4, AP000892.3,
JAML, COX7CP3, VPS11, LOC124902769, ENSG00000263873, LOC105369527, LOC101929227, RNU4-23P, OR6T1, OR10D5P, ELOBP2, ENSG00000236616, RNU6ATAC12P, AP004550.1, AP001999.3, SLC6A13, ENSG00000275811, MIR3649, LRTM2, LINC00940, AC005293.1, ENSG00000234589, AC005912.2, ENSG00000257048, ENSG00000256969

Transcription factor: CTCF (CCCTC-binding factor)
